Phenotype: abnormal temporomandibular joint disk morphology
Species: Mus musculus
Database: Mouse Genome Informatics, Mammalian Phenotype annotations of single-gene genotypes
Description: any structural anomaly of the oval, biconcave, avascular fibrocartilaginous structure located between the condyle of the mandible and the mandibular (glenoid) fossa of the temporal bone; the disk provides the gliding surface for the mandibular condyle, resulting in smooth joint movement; it splits the temporomandibular joint into two synovial joint cavities, each lined by a synovial membrane, and separates translational and rotational motion
Identifier: MP:0030330
Synonyms: abnormal articular disk of temporomandibular joint morphology; abnormal temporomandibular articular disc morphology; abnormal temporomandibular articular disk morphology; abnormal temporomandibular joint disc morphology; abnormal temporomandibular joint meniscus morphology; abnormal TMJ disc morphology
Parent terms: is a abnormal temporomandibular joint morphology
Child terms with annotated genes: absent temporomandibular joint disk (1)

Genes whose perturbation gives this phenotype (1):
- Shox2 (SHOX homeobox 2): Shox2<tm2.1(SHOX_a)Ypc>/Shox2<tm2.1(SHOX_a)Ypc> PMID:21454626

Further genes annotated to more specific terms (1):
Gli2
